Organism: Homo sapiens
Source: ChEA3 tissue library, retina
Content: genes co-expressed with the factor in samples of this tissue

Co-expressed genes (300):
XYLB, RPS15AP7, HOMER2P1, RP4-581F12.1, RP11-807H22.5, USP9YP35, MAP3K15, RPL23AP87, TPRKBP1, UBD, UQCRFS1P2, RPL21P41, RP11-420K14.1, RP5-877J2.1, INTS6, TRAV13-1, RP4-555N2.4, SLC16A4, CD52, TSHZ2, MKRN4P, EDDM3A, GH1, SLC16A12, ADIPOR2,
SMCO4, HNRNPCL2, CXorf49, CXorf49B, NUS1P4, HOMER2, LCNL1, SCGB1D2, PRKCD, GALNT6, UGT3A2, SLC35G1, RP11-536C10.11, RPL21P12, CTD-2503O16.3, PGCKA1, ARHGAP8, RPL23AP96, GOT2P2, RP11-134F2.7, MTMR12, SGK3, ERP44, EHHADH, AKIRIN1,
KRT19P1, RPS23P4, RP11-589F5.4, SNRPGP2, BMP8B, SMOC2, C3, FLVCR2, S1PR5, RPL12P48, RPL35AP19, SLC5A5, RP11-251G23.2, TRPM7, CYCSP39, AC093642.5, GTF2F2P1, SLC7A2, HSDL2, OC90, PPP1R14BP3, SCNN1B, MOG, EEF1A1P37, PGGT1BP2,
HTR2B, DDI2, ZNF736P10Y, ZNF860, SPMAP1, AFMID, TBC1D30, TMEM268, ARHGEF6, PADI2, HRH2, NF1P5, ITGA6, USP53, PCOLCE2, DIAPH2, MYRIP, MTMR8, AP000568.2, SHANK2, RP11-240B13.2, RPL32P28, MKNK1, PKD1L3, GS1-309P15.4,
TTPAL, BEST1, NFATC1, SERPINE3, IGSF10, STARD7, ITGAV, LGMNP1, TMEM120B, SLC44A3, TC2N, TTC7A, CARMIL1, SLC6A13, ZFP57, B3GALNT2, ANO9, OR2A7, GNA14, C1S, CD83, BAIAP2L1, DMKN, IL6STP1, OSBPL10,
MYO1D, TRPM3, STIM2, HSPE1P3, NTN1, NPFFR1, TOR3A, PEX5, FYB2, RWDD4P2, GPR63, NCAM2, CD79A, TFPI2, PRR5-ARHGAP8, SLC36A1, UGT8, RNF207, CTNNAL1, NFE2L3, USP48, CALCB, AHCYL2, HNF4A, CTAGE11P,
SLC16A10, TMEM209, CPXM2, TMEM63C, BTN2A2, TGIF2-RAB5IF, SLC25A30, LRRC2, RAB42, CTD-3214H19.4, CTBS, PPIAP22, MIMS3P, GRB7, B4GALNT3, ICOSLG, FRRS1, AADACL4, LAT2, ALAS1, ARHGEF34P, CNTNAP3, LIPF, CRYBG1, ICAM1,
RPL23AP45, GHR, NCOA3, WWC1, ZNF600, NFKBIA, POLR1B, DNAJC3, GSTA8P, NSFL1C, RRN3P3, CPNE8, RP11-692N5.2, RELB, RPL23AP24, CD40, KCTD14, GNS, TMCC3, PRICKLE3, RP11-159J3.1, ARMH4, CCDC160, MCOLN3, AC007192.4,
NUAK2, DCT, LYN, ACTL11P, BIRC3, SGCG, RP11-641D5.1, SLC6A12, HSD17B4, CH507-9B2.1, BOLL, GMPS, RP11-64B16.2, TBC1D1, SLC27A6, FMNL2, FUNDC2P4, TNF, HNRNPA1P44, DFFA, RP11-758B24.1, PDZK1IP1, FAHD2B, RP11-112J1.3, AC008810.1,
AL135745.1, TRPM1, RBMS2P1, ATMIN, RP4-597J3.1, PLBD1, STOX1, HNF1B, ZC2HC1C, CLDN10, TGFA, ARHGEF5, LINC00266-2P, GNRHR2P1, SNTB1, SNAP23, PIP4K2C, SLC16A5, PRDX1, RBM17P2, COA7, AP000304.12, MOB3C, RP11-296A16.1, CXCL2,
ARFGEF2, CNDP1, CTD-2114J12.1, ASCC1, SH3KBP1, FERMT1, SLC50A1, CDH16, WFDC2, PRLR, NSUN4, NEDD4L, MCCC2, TINAG, GAPDHP39, RP5-1173P7.1, RP11-686G8.1, TRIM39, DOCK7, TP73, TANC2, HMGB2P1, RP11-182I10.1, TAX1BP1, HAVCR1,
RP1-152L7.5, GOT2P3, AC012066.1, ZNF587P1, AADACL2, CTC-432M15.3, KLRC2, HMGCL, CXCL1, RPS6KA1, HOXD10, HORMAD2, RP11-292B8.2, CTD-3131K8.1, IRAK2, TIMD4, UGT1A2P, INVS, NPM1P50, NMNAT1, RP11-451F14.1, IL17RA, GID4, SLC48A1, NUGGC

Transcription factor: TFCP2L1 (transcription factor CP2 like 1)
